Cell type: Nrma, Nose
Species: Homo sapiens
Database: singleCellBase
Papers: Hypertension delays viral clearance and exacerbates airway hyperinflammation in patients with COVID-24
Tissue: Nose

Markers, PMID 33361824 (4):
EREG, CD300E, AREG, VCAN
